Set: supraoptic commissure
Species: Danio rerio
Database: FishEnrichr library Phenotype GeneRIF Predicted zscore
Set type: genes predicted for the term from their co-expression with genes already linked to it

Genes (36):
- ngs (notochord granular surface)
- twist3 (twist3)
- irx4a (iroquois homeobox 4a)
- fgfr2 (fibroblast growth factor receptor 2)
- lrp5 (low density lipoprotein receptor-related protein 5)
- sox9a (SRY-box transcription factor 9a)
- evx2 (even-skipped homeobox 2)
- col18a1a (collagen type XVIII alpha 1 chain a)
- vdac2 (voltage-dependent anion channel 2)
- smyhc1 (slow myosin heavy chain 1)
- itgb3a (integrin subunit beta 3a)
- slc6a5 (solute carrier family 6 member 5)
- actn3a (actinin alpha 3a)
- rapsn (receptor-associated protein of the synapse, 43kD)
- dpysl3 (dihydropyrimidinase like 3)
- lum (lumican)
- atp1a2a (ATPase Na+/K+ transporting subunit alpha 2a)
- stac3 (SH3 and cysteine rich domain 3)
- itga6b (integrin subunit alpha 6b)
- mef2ca (myocyte enhancer factor 2ca)
- cav1 (caveolin 1)
- tp63 (tumor protein p63)
- col11a2 (collagen, type XI, alpha 2)
- meis1b (Meis homeobox 1 b)
- col1a2 (collagen, type I, alpha 2)
- col4a5 (collagen type IV alpha 5 chain)
- mylpfa (myosin light chain, phosphorylatable, fast skeletal muscle a)
- smyd1a (SET and MYND domain containing 1a)
- tnni2a.4 (troponin I type 2a (skeletal, fast), tandem duplicate 4)
- lgr4 (leucine rich repeat containing G protein-coupled receptor 4)
- col4a6 (collagen, type IV, alpha 6)
- col1a1b (collagen, type I, alpha 1b)
- ntn2 (netrin 2)
- shox (shox homeobox)
- cavin1b (caveolae associated protein 1b)
- myhz2 (myosin, heavy polypeptide 2, fast muscle specific)
